# MYC 19079543 CHIPCHIP MESC MOUSE

Organism: Mus musculus (genes given as human orthologs)
Source: ChEA3, literature ChIP-seq library
Content: genes bound by the factor in one published ChIP-seq study

Putative targets (1176):
MATR3, LDB1, B3GAT2, HES1, AGPAT5, MTF2, RARG, ACTB, SRGAP3, MYBBP1A, DLC1, GNL3L, ZFP36L2, HADHA, PCNA, SH2B3, UBE3A, FGD1, ATP5MC1, WDR24, RB1, B4GALNT3, RNPS1, SLC39A7, EEF2,
GOLGA4, SOCS5, EMC4, NME1, HNRNPA2B1, ZCCHC14, SLC35D1, PGAP6, ACTR3, SLC25A42, SERPINA6, NUBP2, ANGEL2, CREB3L2, SUMO2, BFSP1, TYK2, WDR77, GNB5, PLXNA2, BRSK1, UBC, GSTO1, SYCN, ZBTB5,
PIGL, NFAT5, ERC1, NRF1, NOP2, RPL5, POLR1A, LTBP4, TBC1D10B, DDX21, RPL35, KIF20A, PCCB, CKS2, CNOT4, FAU, NME2, GAS2, RAN, SCAF4, RPS18, KMT5A, SHC4, UCP2, APEX1,
DHX15, TSC22D3, PLSCR1, RPL24, ZBTB6, BRWD1, TIMM17A, CAD, GTF2A1, NRGN, TYMS, HEXIM1, CPNE5, DARS1, TSPAN7, CDC6, NDC80, CEP57, GPX1, MTHFD1L, DYNC1LI1, FGFR1, TRIB1, MRPL52, EIF3D,
DEDD2, ZCCHC10, SLITRK3, MTDH, FXYD4, KPNA1, GNAS, DNAJC15, CACYBP, EPN1, KLF7, CLPP, ARL4C, ADIPOR2, SHMT1, MRPS5, WEE1, DDX42, PIK3R2, RPS10, SNX24, SRRM1, MACO1, FKBP2, PKM,
EIF3H, HIRIP3, RPL26, ZKSCAN5, PRMT3, NUP54, KRT26, RABGGTB, ALOX12, JAK1, PXT1, SPINT1, HSPA8, NDUFA10, POSTN, RPL10, POLA1, PRPF3, UGGT1, CDV3, RPL21, RPL31, SNU13, OXT, GCOM1,
NMRAL1, CCDC124, EIF1, RPLP1, TRNAU1AP, CANT1, EFNB3, RPS23, PPM1A, EIF4EBP2, PSMB6, RPL23A, FOXN2, EIF3E, MGRN1, TIAL1, TSR2, BRIX1, TRIM28, MAX, CDCA8, CKS1B, PCDHGA12, TSR1, CRKL,
PAN2, H2AJ, CARS1, ATP5MC3, CHCHD5, NACC2, CTCF, PAFAH1B1, SLC16A3, PIP5KL1, YPEL5, KLK1, TK1, PCID2, PCNT, SIGMAR1, ERCC3, RPS7, DHRS7B, DNAJB9, BHLHE40, ADAM12, NASP, STMN2, IL6ST,
PAICS, PLPP2, RPL35A, DAAM2, RPL11, CDYL, G3BP2, IL10, SEC24C, DNAJA1, TEF, KCNIP2, ADAM9, WDR12, CDK12, FGD2, ELOF1, METTL16, SH3RF2, RPS11, LMNB2, RPL8, RPS15, SRPRB, RRM2B,
DDX20, GTPBP2, PLVAP, SNW1, PPP1R10, SREK1, SLC32A1, THUMPD3, SLC26A8, PXYLP1, COX6C, ETS2, SOD1, ST6GALNAC2, TDP1, ICAM4, PCYT2, PTMA, WDR4, RPL22, DDX59, NOXO1, TMEM60, ACVR1C, VPS33B,
CCNE1, MCF2L, RFX7, CPSF2, DDX17, PLLP, CCT8, RRM1, CACNB4, BCL7B, RANBP3L, DHCR24, HNRNPAB, REPS2, RHBDD3, NOB1, PSMD7, CCNG1, PIM1, H2AC25, RPS8, ZFP28, UPF1, PLTP, EPHA2,
CLCN7, RPS15A, SASS6, BCAS2, NSFL1C, GDF3, TAF1C, RPL36, PARP1, OSGEP, AKAP1, RPL14, ATP6AP1, LRRC2, RPL15, RPS16, AURKA, PRMT7, PRSS23, AIMP2, SLC5A11, SUN1, MLLT6, TMEM97, TBCD,
FBXO31, TMEM115, NPM1, SNX11, DGKE, ATF2, NDUFS2, RPL30, MBTPS1, DHX36, RPL7, KCNK5, MSH6, PHF12, MGMT, RPS25, ANGPTL4, STAG3, SGPP1, ORC5, NIBAN1, TRIM37, HELB, PCDH10, SLC7A1,
WIPI2, EIF2AK1, IVNS1ABP, HPS3, SEMA4F, RPS19, NFATC4, RBPMS, TXNL1, ATP6V0A4, NOL11, TP53, HMMR, AKAP8, MRPL47, TLCD1, PDCD7, HNRNPL, TMEM79, SLC35A4, TMEM69, ATAD3A, ZBTB38, SERBP1, ACBD4,
RPL23, PUS3, SINHCAF, LIFR, ATP5F1E, TMEM11, RTCA, IDUA, MRE11, PTPRU, UBA52, RPL37A, UBAP2, OSBP2, PTCD3, LPIN1, PRAMEF12, RPL7A, RND3, PLEKHG3, PSMG2, DCUN1D4, TARS1, NME4, KPNA2,
HSPD1, RANBP17, UMPS, CCNT2, RPS4X, SMARCC1, IARS1, BANF1, ZFAT, UBE2M, EEF1E1, PRRG2, DIDO1, ARHGEF3, ACIN1, AKAP10, ZMAT3, ZWILCH, RPS14, FBXL13, MIP, MED17, MRPS35, WDR3, HNRNPK,
ZBED4, CSNK1A1, RPS27, PLCXD1, NAP1L1, IL22RA1, DUSP12, ZIC5, VCP, GMFB, PLA2G6, SLBP, MDM4, KNDC1, CGRRF1, POLR1E, ERAL1, SF3A2, ESRP2, RPL38, WDR75, RPL41, FEM1C, TGIF2, LDLR,
RPL32, TRIB3, DICER1, MCM9, FPGS, FGFR2, PTBP1, PDE4A, UBL3, RPL6, QRICH2, RPL9, PTPRF, CDKL3, SLC25A26, ANKRD17, PEMT, INO80, PPIA, ARX, SEC24A, MORF4L2, PTDSS1, PRKDC, MORC1,
RPL28, RBM3, MRPS27, POLR3K, AGTRAP, ADAMTS10, ACAT2, SMARCA5, EEF1A1, ZBTB37, CTSZ, RPL36AL, AMFR, PSMD14, FKBP11, USP14, GOLGA7, HMGB4, NDUFA5, TCP1, SIRT5, ZFAND2A, TMEM43, EIF5, UBQLN2,
ATP6V1E1, AKT1S1, HMGB2, RNF138, RPL37, PRDX6, YARS1, RACK1, TSEN2, KCTD13, UCHL5, KDM1A, HYOU1, NEU2, GAR1, TMEM54, RCC1, ATG10, NXT1, NMT1, SMPDL3B, RPS9, ATP5MC2, RPS12, MPDU1,
SUPV3L1, TRAF7, PSAT1, DYNC2I2, DST, MXD3, TFDP1, APOBEC2, TBCC, HOOK2, HNRNPA3, RPS5, ZFPL1, NHP2, RAD9A, NDST2, CCR4, IRAK1BP1, EXOSC8, TPT1, TUBA1C, ESCO2, CDK7, TSN, MYCN,
MORF4L1, RANBP3, APBB2, RPL27A, PDCD1LG2, TM7SF3, HNRNPDL, CBX7, STT3B, RHOF, CDCA7, PPP6R3, KLHDC4, TRMT10A, GALNT18, NOLC1, KAT8, PLP2, HSPA4, MAPKAPK3, C12orf57, SNX5, RPL3, SUZ12, RAB30,
MMAA, SRRT, SDHD, HSPBAP1, SKIC8, CCT7, ARHGAP25, BPNT1, STX6, SERTAD2, RLN3, OGT, SRM, AARS1, YIF1B, ARHGAP22, EED, DNAJA2, SOX2, ATP5MG, ARL5B, CLTC, ATF1, IER2, CNOT10,
UTP11, ITGAL, TMED1, ANAPC13, RSL1D1, PHC1, IGF2BP1, OCM, TRNT1, PRDM4, ABCE1, PLG, PRPS1, PHACTR4, GET3, SLN, DHODH, CABLES1, SAV1, TRIM71, FASTKD5, TSPAN4, CERS4, SGK2, TRMT1,
RPL36A, COP1, SLC9A8, ING1, SRSF10, JADE1, VDAC1, GMEB2, RHPN1, FBXL3, ATP5F1B, ZMYND8, BAX, P4HB, RPF2, ALYREF, NIFK, ADPGK, RPL13A, CHRNB1, RBSN, DDX39A, RPS21, HNRNPF, WIF1,
SLC25A39, SSBP4, CHRDL2, NPC2, TNFSF11, TXNRD1, TNPO2, RPL27, DNMT1, TAF1D, GRWD1, DBT, GPN1, GSTT2, NUF2, CCT5, SFMBT2, RALBP1, RAD52, ANP32E, RPL7L1, RPS26, NCAPH2, UVRAG, ACTN1,
LIG4, RTN4IP1, DHRS1, DNAJB6, CSTF3, XPO6, SECISBP2, KBTBD2, ATF7, INCENP, RELT, FOXRED1, TTC28, RUSC2, CNOT9, VAC14, RAB8A, FASTKD2, SYT6, MAPK6, EHD1, HAGH, FDPS, GTF2IRD2, XPO4,
FXYD6, MRPL57, KCNB1, GOT1, DRC3, B4GALNT4, NMB, PURB, PPIL2, BARD1, COPG1, ASB17, ANAPC11, SLC6A6, SLC3A2, DNTTIP1, CCNB1, TIMP2, DHRS13, FARSA, HEATR1, TUBA3C, WNK2, EEF1G, RPP40,
HSP90AA1, NSG1, PELP1, DEK, RPL18A, AIFM3, MTIF2, COQ7, NAT10, SET, TARS2, CEP85, MRPL48, IPO13, LSM6, ADORA1, NACA, NUTF2, TTC4, G3BP1, SBDS, RPUSD4, SRRM2, RAD9B, JPH2,
TXNL4A, ANKRD6, HELZ, TBX19, NUCLEOLIN, MRAS, ZDHHC3, GTF2E1, PIP5K1C, NDUFB10, CCDC102A, FNBP4, CAVIN3, CCR6, TSKU, ATXN3, ST8SIA1, KAT14, GIPC1, EBNA1BP2, PPCDC, RASA2, DCST1, IFRD1, COQ8A,
RASSF3, BAG4, TTC9C, PIM3, MRPL50, BCL2, H4C14, ATP5F1C, RPS2, RPL18, IGHMBP2, EEF1B2, NDUFA7, RPL12, RHOA, RCC2, MLH1, SOS1, EPHB4, PRPF4, HAS2, EIF2AK3, ETV5, RANBP1, RPS27A,
FUT4, OSBPL1A, NUP88, PSME3, WFS1, PATZ1, GRPEL1, BTG2, BTF3L4, ARSK, ABCC4, FIGNL1, LGALS3BP, MBD3, GADD45GIP1, CDK6, GJA1, PIGV, BANP, NFU1, PER1, COPS7A, KDM6B, TUT1, DPH5,
ISCU, ASXL2, QTRT2, CCNF, ARHGAP23, CYTH1, DDX19A, HYAL1, TOMM20, IER3, CAPN12, STARD13, BYSL, SMARCAD1, ARPC5L, EIF4A3, CTDP1, POLR2D, RDM1, HDGF, RPL17, PRKAG1, NOC3L, SLC39A13, RPL19,
RGS3, ENO1, HELLS, SRFBP1, MACROH2A2, SLAMF6, ZFAND6, FBXW2, MCM7, TMED2, RPL39, GART, GRTP1, NARS1, RBMX, HNRNPA1, ELMO2, PCYOX1L, NTN1, TMEM86A, ARMC2, LYNX1, NUDT21, LY6H, DPH1,
ACLY, SURF1, MIX23, SLC28A3, BIRC5, STAT3, CANX, GEMIN4, RPS29, SLC7A6OS, RPS27L, FAM120C, TPTE2, EIF5A, CNBP, CRADD, B3GNT7, KIF2C, RAB11FIP4, SMYD5, USP10, HUNK, CHERP, CNPY2, COX7A2L,
METTL17, ISG20L2, ELP1, ACTG1, DGCR8, AFG3L2, NEK2, CHORDC1, POU5F1, CAPRIN1, YKT6, DAXX, NDEL1, B3GNT2, EHMT2, TONSL, RIPK1, DROSHA, LAPTM4A, SLC19A2, ATP13A1, BRCA2, FYRD1, MAT2A, RPA2,
PRKAR1B, ZFP36, CCDC77, DCAF8, BIRC2, ALAD, EIF2B1, NAPG, EIF4B, NOP10, NEDD4, MDM2, EIF4A1, FASTKD4, SETD5, RPL4, GIT1, RTN3, IGFBP2, THRAP3, CHKA, REST, HSPA9, POLG2, MYO1G,
NDRG3, UQCR11, CASP8AP2, SALL3, BRD2, UBE2V2, PIGW, KRT16, UBXN8, SMNDC1, POLA2, BEST2, ODC1, AHI1, N4BP2, HK2, ARHGDIA, NHLH2, RNPEP, ST13, KLF9, SYNCRIP, HNRNPUL1, MAZ, RPSA,
MAPK1, CDK4, LEFTY2, TMEM80, METTL1, MIF, MFRP, HMGA1, CALM2, THY1, CHN2, GTSE1, DPP6, RPL29, ZC3HC1, PRSS8, GEMIN5, GTF3A, TAF12, DNMT3L, RPS17, STYK1, SLC2A3, SLC20A2, SGPL1,
STIP1, LMNA, CLPTM1L, RPLP2, VPS26C, NEIL1, CCDC9, PLPBP, ZC3H8, PTP4A1, ALKBH6, CDC26, ADAM23, TRIM59, LUC7L, FTSJ3, PODXL2, DDX5, MYEF2, PPIH, FBXO15, ARHGAP11A, KCMF1, RPS6, MEA1,
VMA22, H3-3A, MSTO1, PCBP1, OPA1, RPS28, HADH, RAB4B, SMC1B, KDM5B, LPCAT1, SMURF1, TERF2, RPS13, ADRB2, RPS3, SLC12A8, ZCCHC8, ADCY5, SLC30A5, SGMS1, NFE2L2, POFUT2, ADM2, EWSR1,
RGMA, TPI1, BLK, SRSF2, KLF5, CCND1, TMED10, SRSF6, TIMM50, TBK1, GUF1, CSDC2, ZBTB7B, POLD2, PHF5A, DPH2, MBTPS2, SNRPA, KCNN1, XBP1, NTNG1, SLC25A11, ARSA, SEC14L1, ANP32B,
FKBP8, PLCD3, PARP2, UBA1, SLC25A36, ETF1, GOLM2, SLC16A4, TMEM132A, CIC, TTC5, LYRM7, RPS3A, ACAP1, TXLNA, AGRP, FEM1B, CXXC5, TRAF3IP2, SRSF3, ATP5IF1, NSF, PDZD4, SNRPG, BOP1,
RPS6KA2, CNOT8, NEK8, RUNDC3A, DDHD1, AKAP12, RPS24, MIER2, CAPN5, SUGT1, LDHA, ATP6V0D1, SF3B3, UCKL1, SLC45A1, SLC38A2, TBL1X, SLX1B, ITFG2, TBL3, KRCC1, HNRNPC, ZCCHC7, USP46, NACC1,
GTPBP10, MPHOSPH10, RNMT, PTGES3, CCT6A, TASP1, GNAI3, PRMT1, TNFRSF8, ZFP36L1, DHPS, MRPS18B, TMX2, INA, EMG1, NOP53, CD68, TXNIP, CCDC25, STT3A, H4C8, CALU, ECE2, CDK2AP1, AEN,
RAD51C, MYD88, MLLT10, KCTD9, TIPIN, RAD1, MTERF2, SLC25A51, NFX1, CAMK2B, NUP85, PTRH2, PTPN1, TSLIG1, ENC1, ICAM1, SLC29A1, OTUD6B, MRPL45, TM6SF1, ZFYVE1, NLRP3, PRSS12, ATP5F1A, LGALS2,
FBL, YBX1, ANAPC1, EIF4EBP1, AGAP3, MLPH, DEAF1, RNASEH1, ARAF, ZMYM1, CERS6, GNA14, RYBP, SSBP1, NOXA1, GNL3, POGLUT3, GSTCD, CCT4, NOP56, ABCB8, MYBL2, SLC30A6, KYAT1, NUDT3,
BCO1
